Organism: Homo sapiens
Source: Human Phenotype Ontology gene annotations

Genes with this phenotype in their diseases (5):
- NOP56 (NOP56 ribonucleoprotein): Spinocerebellar ataxia type 36 (ORPHA:276198, frequent)
- SACS (sacsin molecular chaperone): Charlevoix-Saguenay spastic ataxia (OMIM:270550)
- ATXN1 (ataxin 1): Spinocerebellar ataxia type 1 (ORPHA:98755, frequent)
- TSEN54 (tRNA splicing endonuclease subunit 54): pontocerebellar hypoplasia type 4 (OMIM:225753, 1/1)
- CACNA1G (calcium voltage-gated channel subunit alpha1 G): spinocerebellar ataxia type 42 (OMIM:616795)

Phenotype: Loss of Purkinje cells in the cerebellar vermis
Identifier: HP:0007001
Parent terms: is a Abnormal cerebellar vermis morphology
